Organism: Rattus norvegicus
Source: Gene Ontology annotations
Aspect: molecular function
Evidence codes: IBA biological aspect of ancestor; IDA direct assay; IEA electronic annotation; ISO sequence orthology; ISS sequence or structural similarity

Genes annotated directly (3):
- Abo (ABO, alpha 1-3-N-acetylgalactosaminyltransferase and alpha 1-3-galactosyltransferase): enables, IDA PMID:11842091; IEA; ISS; IBA; 1 more
- Abo2 (histo-blood group ABO system transferase 2): enables, IBA
- Abo3 (histo-blood group ABO system transferase 3): enables, IDA PMID:11842091; IEA; ISS; IBA

GO term: glycoprotein-fucosylgalactoside alpha-N-acetylgalactosaminyltransferase activity
Catalysis of the reaction: UDP-N-acetyl-D-galactosamine + glycoprotein-alpha-L-fucosyl-(1,2)-D-galactose = UDP + glycoprotein-N-acetyl-alpha-D-galactosaminyl-(1,3)-(alpha-L-fucosyl-(1,2))-D-galactose.
Identifier: GO:0004380
Parent terms: is a acetylgalactosaminyltransferase activity; is a catalytic activity, acting on a glycoprotein
